# type I interferon receptor activity

Organism: Macaca mulatta
Source: Gene Ontology annotations
Aspect: molecular function
Evidence codes: IBA biological aspect of ancestor; IEA electronic annotation

Combining with a type I interferon and transmitting the signal from one side of the membrane to the other to initiate a change in cell activity. Type I interferons include the interferon-alpha, beta, delta, epsilon, zeta, kappa, tau, and omega gene families.

Genes annotated directly (2):
- IFNAR1 (interferon alpha and beta receptor subunit 1): enables, IBA; IEA
- IFNAR2 (interferon alpha and beta receptor subunit 2): enables, IEA; IBA

Identifier: GO:0004905
Synonyms: type I IFN receptor activity
Parent terms: is a interferon receptor activity
